Kinase: PTK6 (protein tyrosine kinase 6)
Species: Homo sapiens
Database: KEA3, PTMsigDB library
Content: substrates from PTMsigDB

Substrates (9):
ARHGAP5, ARAP1, BCAR1, AKT1, STAP2, PTK6, STAT5B, CTNNB1, PXN
